Organism: Mus musculus
Source: miEAA, GO Annotations indirect mature

microRNAs (4):
mmu-miR-5101, mmu-miR-335-3p, mmu-miR-669b-5p, mmu-miR-129-5p

microRNA set: methylenetetrahydrofolate dehydrogenase (NADP+) activity (GO:0004488)
